Organism: Gallus gallus
Source: Gene Ontology annotations
Aspect: biological process
Evidence codes: IEA electronic annotation

Genes annotated directly (3):
- BATF3 (basic leucine zipper ATF-like transcription factor 3): involved in, IEA
- CAMK4 (calcium/calmodulin dependent protein kinase IV): involved in, IEA
- DCSTAMP (dendrocyte expressed seven transmembrane protein): involved in, IEA

GO term: myeloid dendritic cell differentiation
The process in which a monocyte acquires the specialized features of a dendritic cell, an immunocompetent cell of the lymphoid and hemopoietic systems and skin.
Identifier: GO:0043011
Parent terms: is a myeloid dendritic cell activation; is a myeloid leukocyte differentiation; is a dendritic cell differentiation
